# PD226473

Organism: Homo sapiens
Source: Probes & Drugs

Targets (4):
- TP53 (tumor protein p53): biochemical pActivity 4.9
- MAPT (microtubule associated protein tau): biochemical pActivity 5.0
- LMNA (lamin A/C): biochemical pActivity 4.85
- FTL (ferritin light chain): biochemical pActivity 5.05
